microRNA set: chr17 8208158 8233396
Species: Gallus gallus
Database: miEAA, miRBase Cluster precursor

microRNAs (2):
gga-mir-126 gga-mir-3528
